Organism: Homo sapiens
Source: Enrichr library Orphanet Augmented 2021
Set type: genes associated with a disease
Resource: http://www.orphadata.org/

Genes (103):
ABCE1, ALYREF, ARHGAP11A, ARMC1, BZW1, C4orf46, CBX3, CCNA2, CCNB1, CCT2, CCT4, CCT5, CCT6A, CCT7, CCT8, CDCA4, CDCA5, CDK1, CENPH, CENPQ, CENPW, CEP55, CKAP2, CKS2, CSE1L,
DBF4, DCUN1D5, DDX21, DENR, DESI2, EIF2S1, ENOPH1, ERH, ETF1, FBXO45, FBXO5, FEN1, GLO1, GTF3C4, H2AZ1, HDAC2, HNRNPAB, HRAS, HSPA14, ILF2, KHDRBS1, KPNA2, KRAS, LRRC59, MAD2L1,
MAPRE1, MIS18A, MZT1, NAA50, NCBP2, NDC1, NIPA2, NOL11, NPM1, NRAS, NUDCD1, NUDT15, NUDT21, NUF2, NUS1, PCNA, PLK4, POLR1F, PPAT, PPP2CA, PSMD10, PSMD14, PTGES3, PTTG1, RAD51AP1,
RAN, RFC3, SAE1, SERBP1, SET, SMIM15, SNRPE, SRP72, SRSF1, STRAP, SYNCRIP, TCP1, TDG, TRIAP1, TRMT10C, TSN, TTK, UBE2T, VBP1, WDHD1, XRCC5, XRCC6, YEATS4, YRDC, YWHAQ,
YWHAZ, ZWILCH, ZWINT

Gene list: Linear nevus sebaceus syndrome ORPHA:2612
